Organism: Xenopus laevis
Source: Alliance of Genome Resources disease annotations
Evidence codes: IEA electronic annotation

Associated genes (2):
- erbb4.L (erb-b2 receptor tyrosine kinase 4 L homeolog): implicated via orthology, IEA based on ERBB4 (Hsa)
- erbb4.S (erb-b2 receptor tyrosine kinase 4 S homeolog): implicated via orthology, IEA based on ERBB4 (Hsa)

Disease: amyotrophic lateral sclerosis type 19
An amyotrophic lateral sclerosis that has material basis in mutation in the ERBB4 gene on chromosome 2.
Identifier: DOID:0060210
Synonyms: ALS19; amyotrophic lateral sclerosis 19
Parent terms: is a amyotrophic lateral sclerosis
